Gene list: dna polymerase activity
Species: Homo sapiens
Database: Harmonizome dataset GO Molecular Function Annotations 2015
Description: Catalysis of the reaction: deoxynucleoside triphosphate + DNA(n) = diphosphate + DNA(n+1); the synthesis of DNA from deoxyribonucleotide triphosphates in the presence of a nucleic acid template and a 3'hydroxyl group. (Gene Ontology, GO_0034061)
Link: http://amigo.geneontology.org/amigo/term/GO:0034061
Set type: molecular function

Genes (33):
- NEXMIF (neurite extension and migration factor)
- POLD2 (DNA polymerase delta 2, accessory subunit)
- POLL (DNA polymerase lambda)
- POLE2 (DNA polymerase epsilon 2, accessory subunit)
- TENT4A (terminal nucleotidyltransferase 4A)
- REV1 (REV1 DNA directed polymerase)
- MYBBP1A (MYB binding protein 1a)
- POLD3 (DNA polymerase delta 3, accessory subunit)
- POLE3 (DNA polymerase epsilon 3, accessory subunit)
- TENT4B (terminal nucleotidyltransferase 4B)
- POLN (DNA polymerase nu)
- POLB (DNA polymerase beta)
- POLG2 (DNA polymerase gamma 2, accessory subunit)
- PRIMPOL (primase and DNA directed polymerase)
- DKC1 (dyskerin pseudouridine synthase 1)
- POLD4 (DNA polymerase delta 4, accessory subunit)
- POLG (DNA polymerase gamma, catalytic subunit)
- POLA2 (DNA polymerase alpha 2, accessory subunit)
- CHRAC1 (chromatin accessibility complex subunit 1)
- POLK (DNA polymerase kappa)
- POLH (DNA polymerase eta)
- DNTT (DNA nucleotidylexotransferase)
- POLA1 (DNA polymerase alpha 1, catalytic subunit)
- PTGES3 (prostaglandin E synthase 3)
- POLI (DNA polymerase iota)
- TEP1 (telomerase associated protein 1)
- POLE (DNA polymerase epsilon, catalytic subunit)
- POLM (DNA polymerase mu)
- POLQ (DNA polymerase theta)
- REV3L (REV3 like, DNA directed polymerase zeta catalytic subunit)
- POLD1 (DNA polymerase delta 1, catalytic subunit)
- TERT (telomerase reverse transcriptase)
- POLE4 (DNA polymerase epsilon 4, accessory subunit)
